Disease: neuronal ceroid lipofuscinosis 1
Species: Homo sapiens
Database: GenCC gene-disease validity submissions
Identifier: MONDO:0009744

Genes (1):
- PPT1 (palmitoyl-protein thioesterase 1): strong (autosomal recessive, Genomics England PanelApp); strong (autosomal recessive, Labcorp Genetics (formerly Invitae)) PMID:10679943 PMID:21990111; definitive (autosomal recessive, Myriad Women's Health); definitive (autosomal recessive, G2P); 2 more
